# Vat1

Organism: Mus musculus
Source: miEAA, miRTarBase mature

microRNAs (3):
mmu-miR-124-3p mmu-miR-324-3p mmu-miR-149-5p
